Disease: Benign Neoplasm
Species: Homo sapiens
Database: DisGeNET, curated associations
UMLS: C0086692
Class: Neoplastic Process

Associated genes (68):
- HMGA2 (high mobility group AT-hook 2): score 0.40; CTD; 1 papers
- CDKN2A (cyclin dependent kinase inhibitor 2A): score 0.38; CTD; 2 papers
- VEGFA (vascular endothelial growth factor A): score 0.34; CTD; 1 papers
- MYC (MYC proto-oncogene, bHLH transcription factor): score 0.32; CTD; 1 papers
- BRCA1 (BRCA1 DNA repair associated): score 0.31; CTD; 1 papers
- ERCC1 (ERCC excision repair 1, endonuclease non-catalytic subunit): score 0.31; CTD; 1 papers
- FASN (fatty acid synthase): score 0.31; CTD; 1 papers
- ABCB1 (ATP binding cassette subfamily B member 1): score 0.31; CTD; 1 papers
- PTGS2 (prostaglandin-endoperoxide synthase 2): score 0.31; CTD; 1 papers
- SST (somatostatin): score 0.31; CTD; 1 papers
- TOP1 (DNA topoisomerase I): score 0.31; CTD; 1 papers
- MSLN (mesothelin): score 0.31; CTD; 1 papers
- AKR1B10 (aldo-keto reductase family 1 member B10): score 0.31; CTD; 1 papers
- NAT1 (N-acetyltransferase 1): score 0.30; CTD; 1 papers
- AHR (aryl hydrocarbon receptor): score 0.30; CTD; 1 papers
- ATM (ATM serine/threonine kinase): score 0.30; CTD; 1 papers
- CAPN1 (calpain 1): score 0.30; CTD; 1 papers
- CAT (catalase): score 0.30; CTD; 1 papers
- ATF2 (activating transcription factor 2): score 0.30; CTD; 1 papers
- CSF1R (colony stimulating factor 1 receptor): score 0.30; CTD; 1 papers
- NQO1 (NAD(P)H quinone dehydrogenase 1): score 0.30; CTD; 1 papers
- E2F1 (E2F transcription factor 1): score 0.30; CTD; 1 papers
- EPHA2 (EPH receptor A2): score 0.30; CTD; 1 papers
- GLP1R (glucagon like peptide 1 receptor): score 0.30; CTD; 1 papers
- GPX3 (glutathione peroxidase 3): score 0.30; CTD; 1 papers
- PDIA3 (protein disulfide isomerase family A member 3): score 0.30; CTD; 1 papers
- GSTT1 (glutathione S-transferase theta 1): score 0.30; CTD; 1 papers
- HSF1 (heat shock transcription factor 1): score 0.30; CTD; 1 papers
- ID1 (inhibitor of DNA binding 1): score 0.30; CTD; 1 papers
- IL1B (interleukin 1 beta): score 0.30; CTD; 1 papers
- IL2 (interleukin 2): score 0.30; CTD; 1 papers
- IL18 (interleukin 18): score 0.30; CTD; 1 papers
- KCNH2 (potassium voltage-gated channel subfamily H member 2): score 0.30; CTD; 1 papers
- KRAS (KRas proto-oncogene, GTPase): score 0.30; CTD; 2 papers
- LCN2 (lipocalin 2): score 0.30; CTD; 1 papers
- LTF (lactotransferrin): score 0.30; CTD; 1 papers
- NOS3 (nitric oxide synthase 3): score 0.30; CTD; 1 papers
- PLAUR (plasminogen activator, urokinase receptor): score 0.30; CTD; 1 papers
- PPARA (peroxisome proliferator activated receptor alpha): score 0.30; CTD; 1 papers
- SKP2 (S-phase kinase associated protein 2): score 0.30; CTD; 1 papers
- SLC5A5 (solute carrier family 5 member 5): score 0.30; CTD; 1 papers
- SOD2 (superoxide dismutase 2): score 0.30; CTD; 6 papers
- SRF (serum response factor): score 0.30; CTD; 1 papers
- TERT (telomerase reverse transcriptase): score 0.30; CTD; 1 papers
- KDM6A (lysine demethylase 6A): score 0.30; CTD; 1 papers
- VDR (vitamin D receptor): score 0.30; CTD; 1 papers
- TRPV1 (transient receptor potential cation channel subfamily V member 1): score 0.30; CTD; 1 papers
- YY1 (YY1 transcription factor): score 0.30; CTD; 1 papers
- TNFRSF10A (TNF receptor superfamily member 10a): score 0.30; CTD; 1 papers
- GPR55 (G protein-coupled receptor 55): score 0.30; CTD; 1 papers
- GSTO1 (glutathione S-transferase omega 1): score 0.30; CTD; 1 papers
- APOBEC3B (apolipoprotein B mRNA editing enzyme catalytic subunit 3B): score 0.30; CTD; 1 papers
- CITED2 (Cbp/p300 interacting transactivator with ED-rich tail 2): score 0.30; CTD; 1 papers
- DLC1 (DLC1 Rho GTPase activating protein): score 0.30; CTD; 1 papers
- ENOX2 (ecto-NOX disulfide-thiol exchanger 2): score 0.30; CTD; 1 papers
- ARHGAP45 (Rho GTPase activating protein 45): score 0.30; CTD; 1 papers
- SNORD50A (small nucleolar RNA, C/D box 50A): score 0.30; CTD; 1 papers
- DNAJC10 (DnaJ heat shock protein family (Hsp40) member C10): score 0.30; CTD; 1 papers
- WDR74 (WD repeat domain 74): score 0.30; CTD; 1 papers
- BIRC6 (baculoviral IAP repeat containing 6): score 0.30; CTD; 1 papers
- LIN28A (lin-28 RNA binding posttranscriptional regulator A): score 0.30; CTD; 1 papers
- PLEKHS1 (pleckstrin homology domain containing S1): score 0.30; CTD; 1 papers
- NACC1 (nucleus accumbens associated 1): score 0.30; CTD; 1 papers
- APOBEC3A (apolipoprotein B mRNA editing enzyme catalytic subunit 3A): score 0.30; CTD; 1 papers
- LIN28B (lin-28 RNA binding posttranscriptional regulator B): score 0.30; CTD; 1 papers
- MIR129-2 (microRNA 129-2): score 0.30; CTD; 1 papers
- SNORD50B (small nucleolar RNA, C/D box 50B): score 0.30; CTD; 1 papers
- OCLN (occludin): score 0.30; CTD; 1 papers
